# SOST-related sclerosing bone dysplasia

Organism: Mus musculus
Source: Rat Genome Database disease ontology annotations
Evidence codes: IAGP association of genotype and phenotype; ISO sequence orthology

A hyperostosis that has material basis in a mutation in the SOST gene which results in overgrowth of endosteal bone producing dense and wide bones throughout the body especially located in skull.

Genes annotated directly (3):
- Dlgap1 (DLG associated protein 1): ISO from ClinVar PMID:12954649
- Pigv (phosphatidylinositol glycan anchor biosynthesis, class V): ISO from ClinVar PMID:28492532
- Sost (sclerostin): IAGP from MouseDO

Identifier: DOID:0080036
Synonyms: endosteal hyperostosis, autosomal recessive; hyperostosis corticalis generalisata; hyperphosphatasemia tarda; van Buchem disease; VBCH
Parent terms: is a autosomal recessive disease; is a hyperostosis
Child terms with annotated genes: sclerosteosis 1 (1)
